Gene list: Persistent Infection
Species: Homo sapiens
Database: Harmonizome dataset DisGeNET Gene-Phenotype Associations
Link: https://www.disgenet.org/browser/0/1/0/C1264606
Set type: phenotype
Association: gene-phenotype associations curated from genetic association studies
Measurement: genetic association by data aggregation from genome-wide association and other genetic association studies

Genes (13):
TNF, CSF2, TRAF1, ITGB2, TGFB1, SOCS1, LAD1, LAMC2, IL13, IL7, IL18, DLD, IL10
